# 2',4'-DIHYDROXYCHALCONE

Organism: Homo sapiens
Source: DGIdb

Targets (4):
- ABCB1 (ATP binding cassette subfamily B member 1): DTC
- ALOX15 (arachidonate 15-lipoxygenase): DTC
- HPGD (15-hydroxyprostaglandin dehydrogenase): DTC
- VDR (vitamin D receptor): DTC
